Regulator: ESR2 (estrogen receptor 2)
Organism: Homo sapiens
Source: RegNetwork

Targets (83):
AKAP13, AKT1, ANGPTL4, AVP, BCAS2, BRCA2, C3, CALM1, CALM2, CALM3, CD68, CDKN1A, CHAT, CREBBP, CRH, CRHBP, CRYZ, CTSD, CYP27B1, DDX54, DNTTIP2, EBAG9, EGFR, ESR1, ESR2,
FOS, GRIN2D, INSR, JUN, LCK, MAD2L1, MAPK11, MED1, MKNK2, MMS19, NCOA1, NCOA3, NCOA6, NCOA7, NCOR1, NCOR2, NOS3, NR0B1, NR0B2, NRIP1, OXT, PELP1, PGR, PIAS1, PIAS3,
PNRC1, PNRC2, POU1F1, PPARG, PPARGC1A, PRMT2, PSMC3IP, PTPRC, RARA, RBFOX2, RBM39, REXO4, SELE, SERPINE1, SMAD2, SMAD3, SMAD4, SMARCA1, SMARCA2, SMARCE1, SP1, SRC, SREBF1, STAT5A, TERT,
TFF1, TGFA, TRIM24, TRIM59, VEGFA, WIPI1, YWHAH, ZBTB17
